GO term: negative regulation of binding of sperm to zona pellucida
Species: Bos taurus
Database: Gene Ontology annotations
Description: Any process that stops, prevents or reduces the frequency, rate or extent of binding of sperm to the zona pellucida.
Identifier: GO:2000360
Parent terms: is a negative regulation of cellular process; is a negative regulation of reproductive process; is a regulation of binding of sperm to zona pellucida
Regulates: negatively regulates binding of sperm to zona pellucida
Aspect: biological process
Evidence codes: IEA electronic annotation

Genes annotated directly (1):
- ASTL (astacin like metalloendopeptidase): involved in, IEA
